Transcription factor: ZNF397 (zinc finger protein 397)
Species: Homo sapiens
Database: ChEA3 tissue library, ovary
Content: genes co-expressed with the factor in samples of this tissue

Co-expressed genes (300):
TMEM45A, MORC4, CLN5, CYSLTR1, ADAMTSL3, ZC3H11D, ZNF26, SSTR2, SLC35E3, WDPCP, MTRFR, ZSCAN30, FAM241A, TBC1D8B, ZBTB8A, FTO, KPNA5, ODF2L, MPV17L, ADAM32, GDPGP1, ZNF66, ASB3, DPPA4, TOGARAM2,
USP8, MDM4, NOPCHAP1, CCDC122, RPAP2, FRK, BTBD7P1, PCDHA4, ASTN2, FAM221A, MIPOL1, STK33, KLRD1, FSIP2, AGO3, SAG, NEDD4, ZNF726, C4orf36, APOL4, NANOG, TMEM212, DUSP19, ORC4, CDKL5,
SULT1B1, ZNF382, CYB5R5, CYP3A5, CACNA1A, ZPR1, NEGR1, ZNF445, BLOC1S6, TCTN1, OPHN1, XRCC2, GNRHR2, ZNF670-ZNF695, ABCC9, HNRNPA1P54, HLA-DQA1, INTU, FAM228B, HELB, GABPB2, USHBP1, CCDC125, ATAD3C, CA5A,
ZNF713, NDUFV3, MAB21L3, L2HGDH, TMEM192, HTN3, SLC38A6, MYLK3, TRIM72, KIAA1328, RP11-566K19.12, ATXN3, ZNF506, CTB-134H23.3, ZNF587, CFLAR, RASEF, MROH7, RP11-307A17.2, USP33, CFAP54, SOD2, ZNF766, RPS6KA5, PEAK1,
GPM6A, AP4S1, ZNF70, YIPF4, METTL2B, RNF125, BORCS8, NCALD, ZNF101, ZNF321P, CCDC90B, RILPL2, PLEKHA3, CACNA1D, CELF4, CFAP92, GYG2P1, SLC16A10, ATP9B, OLA1P3, LRMDA, ZNF844, SPTLC3, KCNB1, REXO1L1P,
ZNF665, ABRAXAS1, PSG2, RP11-111M22.2, ZKSCAN3, CROCCP3, ALG11, ZNF169, CTB-159G17.3, SHISA9, CFAP69, DDHD1, GPR137C, ZNF329, SFT2D2, RP11-44M6.3, PEX26, GTF2IRD2, ZNF785, TRMT9B, LDHAL6CP, ZNF37BP, AC019109.1, ZNF483, ZDHHC15,
LRRC69, POU5F2, ZNF302, RP11-286N22.8, MSH5, RPP14, ADGRD2, MED28, SCD5, LRRC57, HLA-V, RP11-10O17.1, RP11-124L9.2, CLN3, SHOX, IGSF6, HOOK3, MORN3, IGHVII-20-3, LSAMP, HINFP, CYB5R4, DR1, VSTM4, TSPAN10,
ATP10B, ZBTB25, ZNF471, TRIM22, SH2D3A, ZNF8, ZNF101P2, ASPA, KIAA2012, ADAMTS4, INO80C, ORAI2, TCAF2, TCEANC2, XPNPEP3, ZNF100, GSTO2, DMAC2L, KCNK6, ZNF765, MRPS17P1, RP11-153M7.3, ZSCAN22, C2orf92, PARP15,
STAT2, NSRP1, AC073333.1, NUPR1, CEP350, SLC24A4, ZBTB8B, ZNF318, TCF23, PGBD4, LPAR4, TRIM38, CCDC169, ZNF280D, AC009299.4, ZNF789, CTA-369K23.1, POU2AF1, RP11-74M13.4, PCDHGA6, CR1, ZNF7, ZNF426, TAF8, IGHVII-30-43,
PIPSL, SZT2, ZNF519, KCNE4, SPINK9, KLLN, FGF13, BTBD19, AC092933.4, ZNF829, PIAS2, AL353898.1, ZNF556, TMEM266, ZNF273, KB-1980E6.2, CCR4, RP11-814E24.1, HEPACAM, TPH2, COL28A1, TMEM182, ADCY2, TMCC1P1, ZC3H6,
RP11-15G8.1, GSDMB, KLHL33, ZNF284, C17orf75, SMAD2, RP11-38O23.4, LYRM7, PGM5P2, ZBTB37, CATSPER3, PRR19, ZNF396, GK5, RAD51D, ZC3H8, ZNF141, DDX25, B4GALNT2, BCLAF3, SCGB3A2, AKR1B15, LRRC37A, RP11-484L7.2, PDCD6IPP2,
AC110926.4, ETFBKMT, PPARA, CEACAM22P, SLC9A4, ZNF154, F2RL3, AC073065.3, KYNU, UGGT2, MARCKSL1P2, CFAP251, MEFV, KCTD18, SLFN5, HTN1, NIBAN3, TLCD3B, AQP6, ACTR3BP2, MTCO1P49, ZNF554, APOBEC3G, CASP10, TARM1
